Organism: Homo sapiens
Source: Harmonizome dataset Allen Brain Atlas Adult Human Brain Tissue Gene Expression Profiles
Set type: tissue
Association: gene-tissue associations by differential expression of gene across tissues
Measurement: gene expression by microarray

High expression (1642):
LTN1, SAP30, TTC27, ARCN1, AAMDC, MGME1, ATAT1, CCDC167, WDR53, DHTKD1, LMBRD1, VRK3, ATE1, SCCPDH, PUS7L, IPO13, SRR, PIGF, PIGM, PUF60, POLR2G, POLR2I, SCYL3, BBS10, WDPCP,
CNOT8, TNPO3, CNOT10, SFT2D1, STMN4, TMEM9B, RALGPS1, STX12, H2AC6, TBC1D2, SH3BP5L, NUDT1, DNAH11, RBMX2, PEX2, TAX1BP3, MGC72080, MEX3C, ZNF174, VMA12, INSR, CHMP2B, GATC, SEC61A2, STYXL1,
METTL6, KLHL32, PLCXD1, FKBP10, PCCB, RPL28, ZNF691, RPL37A, STAT2, RTRAF, PAIP2, POMGNT1, ENOPH1, TRAPPC9, FAAH, RIMOC1, ANKRD52, ELMO1, RPS6KB2, RABGEF1, LEPROTL1, TMEM258, PCYT1B, PEX11G, FAM95C,
PLPPR1, AP3B1, SEC61G, LOC100129831, MRPL24, CHRM5, CYP51A1, KDM5C, DMAC1, NUTM2E, PPDPF, FAHD2B, ASTE1, FAM177A1, BRCA1, WDR45B, ZNF672, SEC22C, TMEM50A, ZNF488, CTSL3P, FIS1, HARBI1, THUMPD3, ABHD5,
PEX12, ARHGEF2, MIDN, CHCHD7, LOC100270746, ITGAE, BOLA2, GNAI1, CMTM5, NIFK, GTF2H3, BLOC1S3, GPC2, MIGA1, SSH2, A1BG, SIAH2, ZNF135, TRAM1L1, TMEM128, GPKOW, SCAMP3, DEPDC1, MID1IP1, IGSF11,
PEX5, FAM86DP, RRP15, ARL2, LOC646719, NENF, RPL27, ADAM17, ALDH16A1, RPE, UNC5C, RAPGEF5, SCAMP1-AS1, USP30, COQ5, HSD17B1, PLAG1, PDE1A, LOC645195, FTH1P14, GDE1, SPART, RHOB, SH3TC2, SLC30A4,
STAM, ELF2, TMEM167B, SLC35B3, PHF19, C1QTNF6, YBEY, FTCDNL1, PIGG, ACTN4, ALAD, DHCR24, AGFG1, C8orf44, GANC, DHX37, PEX16, TMEM209, BNIP3L, ZBTB17, RXYLT1, ENPP6, PRR20A, DPYSL2, BTF3L4,
CHMP6, SELENOI, FUT4, ASCC1, CORO1B, NOMO2, LOC644172, HSD17B7P2, BACE1, GGCX, LINC01102, TSPAN15, DNAJB2, D2HGDH, C9orf40, AIMP1, TTI1, TICAM2, GLIPR1L2, CNTNAP4, COLGALT2, DDX39A, LENG1, PIN4P1, GPIHBP1,
ZNF793, SETD9, NKAIN2, ADNP2, PAPSS1, SNX22, VBP1, GNE, TMEM273, MRPL48, TMEM140, UBE2Z, TRMT1L, FDFT1, ARFRP1, MBOAT1, BIRC5, MACIR, PGLS, ANKRD13A, FMO4, RPS10, NEMF, CKLF, AZIN2,
ZNF271P, TRAPPC6A, NOP9, LIX1L, UNC50, BTBD16, TRMT13, C1GALT1C1, IAH1, SEPTIN8, U2AF1, MTDH, PI16, LHPP, VPS35L, GTF2A2, PGBD2, PSMB6, SP2, GATB, RNASEH2C, ABCA2, SDHA, RPL38, SPTLC2,
LOC729088, SLC12A9, SNRPE, TRIM65, SDHAF3, PARP1, R3HCC1, SUN2, ASPA, KIFBP, GPR62, MPLKIP, CMC4, POP5, MAPK8IP3, RFWD3, FCHO1, ENDOD1, PLP1, GINS4, SPEN-AS1, ATP6V1E2, ROGDI, GGACT, UBA6,
NBR1, DLST, VPS52, DAD1, ZNF7, ZNF394, CLCN4, ASB1, ZNF689, SPTSSA, PLEKHH1, FOLH1B, TAF15, AGPAT4, TALDO1, NUDCD2, ATG10, LDB3, HPN, METTL16, ECHDC1, SLC38A12, RPLP2, DBF4B, ADO,
TNFAIP6, GNAI3, SLC39A6, BUD31, FEZ2, COX14, GJB1, CTSV, GJC2, CUTALP, TRIM16L, LIPE, BPNT1, HHIP, ARHGAP17, OR1D5, RPSA, SHPK, GCA, FAM50A, COQ7, ARSI, LINC00977, CYP27A1, SPDYE3,
FA2H, ORMDL2, CMC2, LURAP1, KLHDC1, CLIP4, ADAT1, CARD14, ZNF460, MATN1, DDX43, PCBP1-AS1, STAG3, UFSP2, METTL2B, RAP1A, R3HCC1L, DIP2C, KICS2, EPHB2, ZNF415, DYNC1I2P1, FTHL17, MESD, LARP6,
PTPRK, DMRT2, MAL, TMEM139, RNF34, SLC44A1, CEPT1, CD47, SQLE, TCEA1, KCNJ2, RHBDL2, URM1, LRRC58, TSPAN8, TATDN3, SRRM1, ATP6V0A2, SEC14L5, FBXW11, ZNF619, COPS2, CYP7B1, LOC100131170, IL1RAPL1,
SLC10A2, ETFB, KIF2A, GSTZ1, TGOLN2, MTRR, KNOP1, VWA1, MYO1E, TFEB, SNRNP40, GABPA, MIS12, TENT2, YJU2B, PAXX, CBFB, SHROOM4, CERS2, INSYN2B, ARPC5, FBXO7, MINDY1, HPS5, NIPAL3,
PRKACB, ACER3, TRAF3IP3, TRA2A, LRIG2, MYLK, CRYAB, ZNF649, RBPJP6, SGK2, HSD17B4, TTYH2, PRRG1, PDE6B, MICALL1, SOX2-OT, RHOA, STK39, PAQR4, MYADML2, MYO6, CD68, RNF167, DTD2, NXPE3,
ERH, NME8, CEP44, SLC38A9, DDX23, PWP2, BBX, NCAPD2, AKAP11, EIF3G, ZNF317, LOC441454, MYH3, MED8, ILF2, VASH1, THEMIS2, MAU2, EVA1C, VAMP3, RNF170, MIR17HG, MKRN3, MITD1, MDN1,
RPL30, NLGN3, FAM171A1, LAMP1, ZDHHC9, HINT3, PDGFA, CCNI2, LANCL1, CRIPT, MAPK8IP1, LCOR, ANGEL1, ZNF571, BDNF-AS, MFSD11, ACSL1, HSPA2, BKGD, PEX7, PCSK6, DCTN4, MYRF, NDE1, PPP2R2A,
CLDND1, SNX11, PRR5L, RAB9A, APPBP2, CTPS2, GAMT, ST3GAL4, RRP1B, RBIS, SPOPL, EIF1, COMMD2, OSTF1, PIEZO2, NSUN4, FRMD4B, SERTAD4-AS1, DIP2A, ERMP1, CHRAC1, PIGT, CEP350, KLHL4, SPOCK3,
MOG, NEO1, CDCA8, CSTF2T, OXNAD1, GLTP, GCLC, SERINC5, CPOX, AGO2, ZZZ3, TMBIM1, DBR1, SYPL1, TJAP1, FOLH1, TRPV5, SLC39A11, AMOTL2, PRDX4, SLC35A5, SH3GLB1, RUFY2, FAM149B1, CELF5,
STAU1, FIRRE, GOSR1, IFT80, VPS13C, BBIP1, TPPP, GTPBP8, LZIC, DORIP1, TRAF1, TTLL11, ABHD6, LLGL1, MYO18A, SH3YL1, ARHGAP23, ZNF397, SNX18, IKZF5, MYO10, SUCLG1, CDKN1B, TIAL1, ZNF471,
TMEM184B, EXD2, LTO1, RABGAP1, USO1, WDFY3, LIN54, ZNF565, C9orf85, ZNF713, ZNF717, LOC100287590, SNORD22, RBM48, DDX18, BTBD8, LEMD2, EPB41L2, MPP2, VPS26C, SEC24C, XAB2, HOOK3, NCAM1, SEC22A,
FAR1, CINP, NADSYN1, USP31, TP53TG5, SEPSECS, SAR1B, PLXNB3, RNF125, TAF13, POTEM, FBXO38, DUS4L, ABHD17B, FAM107B, FAM218A, SLC35D2, ZDHHC20, UBE2E1, HIP1, OMA1, YPEL2, ZSCAN16, CLCN3, ZNF35,
DNA2, SMAD9, HP1BP3, SLC22A15, AMER2, PGPEP1, UTP20, GAS5, POC1B, DPYSL5, KIF13B, WDFY2, PMS2P2, FRYL, RHBDD1, ACYP2, RFTN2, RASGRP3, PGAP2, CHKA, ZNF32, CTNNA1, CSAD, HAUS2, CRYBG3,
USP13, PLAAT3, FEZ1, CAPN13, C21orf91, P2RX7, MOSPD2, TTLL7, ABCA8, ADPRM, CLASRP, TRAF6, CBLL1, MRPS18B, SLFN5, MTMR7, FTH1, SLC13A3, PACC1, FCF1, TRPM6, AFMID, PTP4A2, CCDC159, LRRC8D,
SGCB, RAB9BP1, FARP2, LRP2, CLCC1, DNM2, HEMK2, PACSIN3, TSEN15, CTSL, XPO7, HEPACAM, CNKSR3, KTN1-AS1, TYW1B, ADIPOR2, PPP4R2, EEIG1, ZBTB3, COPS7B, TRAF4, SNX30, KCNQ1OT1, RBBP7, SPG11,
ATP11A, KCTD18, CBX2, DNAAF9, MAGT1, TBCB, CPD, MOBP, ZNF607, GPBP1L1, SERTAD2, UBE2J1, RPS12, NUP155, SCD, ZNF285, DOHH, CNTN2, PPP2R3A, TXNDC16, COMMD4, ZSCAN29, CLCA4, LOC100130691, GARIN1A,
MRAP, POFUT4, ZNF684, SPTLC1, APLP1, LOC100130746, FAM13C, PHTF2, IQGAP1, RFT1, RHOBTB1, PPCDC, PTPRD, PLD1, ACAT1, OTULIN, KLHL27, LOC441601, FAXDC2, SACK1E, CCZ1B, SLC5A11, TUT7, CES4A, SFR1,
CTTNBP2, TBC1D22A-AS1, PSEN1, PHLDB1, ZNF227, ITCH, SOWAHC, ZNF708, PLRG1, ZNF572, WIPF1, COL4A5, CPEB2, KRT8P41, MRM1, PLGRKT, CCL19, DUSP22, SLC48A1, CARF, UGT8, EDIL3, CEP78, PPP2R1B, MLH3,
TARS3, SAPCD2, SELENOP, ATG3, ZNF536, EIF3J, ZKSCAN1, CARHSP1, C1GALT1, CCNB3, DMRTA2, PLEKHG3, BTAF1, EVI2A, BRD3, GSPT1, PLIN3, NOL4L, RFC1, ZBTB24, AGO3, RECQL5, PTDSS2, GTF2E1, S1PR5,
MAP3K11, NRDE2, BRMS1, ILKAP, TBC1D15, SLC71A1, KCTD3, SLC31A2, DIMT1, TMTC2, MGC16025, PIGK, PMP22, COBL, RPL23AP64, SCRN3, ATP8A1, STK4, SRSF9, ELF1, C12orf76, PXK, GPM6B, SFSWAP, LINC00320,
CDC73, REEP3, PICALM, MSH6, ERBB3, SHB, PIGA, PDE8A, PIK3IP1, CCNE2, RNF13, GTF2IP1, PHF3, PSG11, KIDINS220, RSRP1, DDO, GPR173, PSME4, C18orf54, ZSWIM9, SNAP23, C2CD4D, INF2, THAP9,
GAB1, TTC23, TMC6, RIOX2, SPECC1, FBXO32, DMRTC2, KRT17P5, FMO5, TRIP11, BRD7, PIK3C2B, CNN2, CFAP144P1, UXT, APIP, NPCDR1, ALYREF, ATG4C, POLK, TLE4, CD22, CYP20A1, KRT8, ANP32CP,
SCARB2, TMEM38B, PRR18, ZFP14, DHRS1, GIN1, PHF6, SGPP1, IDE, ALG13, STAMBP, CDK19, RHOG, DYNC1I2, HDAC11, LITAF, TMC7, MBNL2, OSGIN1, WDR20, CTNS, MEGF10, CHST3, PMS2P4, NSL1,
GPRC5B, PLPP2, CUEDC1, TMEM63A, SLC1A5, TMEM168, CNP, PLOD3, PBX2, TMSB4Y, MIER3, SLC24A2, DEPDC7, RPS6KA2, MAP7D1, ALG5, PIGN, TRIP4, PLAAT2, HNRNPC, WSB1, SLC35E3, TMEM87A, MTUS1, GABPB2,
NELFE, SEMA3B, TOP1, JAM3, SEPTIN2, SF3B6, NHLRC3, IFIT2, NDRG1, CDKN1C, GUSBP2, MVB12B, MED1, PHAF1, PMS2P5, ARSA, LBR, EIF1P3, HNRNPR, HAUS6, ADGRE5, ZFYVE16, ZNF302, WDR55, GATM,
TPD52L2, HOMEZ, EFS, SGCE, DOCK5, EMC2, ZNF470, SRSF6, ISOC2, LOC100131360, ATG12, DSCAML1, RNF141, KDM5D, SYNGR2, SLAIN1, KLRG1, TMC8, GLIPR2, SCRG1, FNBP1, PDE4B, CD27-AS1, CADM4, CBR1,
MED11, SYNJ2, MYO9B, STAT3, PSMC2, DIPK1A, CDH26, POM121L9P, SLC6A9, LIMCH1, TMEM256, CUTC, EXOSC8, TRAPPC10, MATN1-AS1, ALG12, MAVS, LINC00663, BARD1, PAQR8, ENPP4, DSEL, ZNF605, HS1BP3, LIPA,
STARD9, PFDN6, NPC1, PTPRE, TATDN1, KRCC1, GNAI2, SGK3, RNH1, ZNF652, TWF1, ZNF573, EFHD1, ELAPOR2, SCHIP1, RAB33A, DLG1, MAN2A1, ZNF532, TBC1D12, RNF139, TET2, STX16, SECISBP2L, EQTN,
KDM6A, GM2A, GINM1, ZC3H3, CHP2, CPSF2, ARHGAP1, PREX1, RAB5C, CSRP1, FRMD5, ULK2, ORAI1, SRRM2, GOLGA7, TMEM165, TTC13, UFL1, GART, ZBED3, TADA1, EDC3, GAREM1, DAPK2, MDM4,
FAM234A, MAP7, MYO1D, CERCAM, TMEM144, DENND5A, ENPP2, DOCK10, CHADL, PIP4K2A, FAM228B, RAD51B, RFFL, MAN2A2, IARS2, PAQR6, PPP1R14A, NAIP, CLN8, H2AX, PDPR, PTMA, ERICH4, SPOUT1, SMPD1,
GEMIN8, SLC11A2, RBM42, PRAM1, HSD17B3, TNKS, SLC35A2, IFNGR1, ZNF518A, ELOVL6, ARSB, CXorf38, LOC729915, EOLA2-DT, BORCS5, BCAS3, KMT2C, CYTH1, ACSM3, GUSBP11, STYX, ARMC1, ELOVL2, ZNF275, SLCO1A2,
RPEL1, ZNF3, GPALPP1, TYW1, TRAFD1, ARHGAP11B, NAPEPLD, ATP6AP1L, NOTCH1, RBP7, KEAP1, SHC4, CRTC3, SLC35B2, ELMOD3, SMC4, KCNH8, NEK3, SEMA4C, VRK2, RHNO1, FRK, AOPEP, COX19, HMOX1,
MPST, DST, LMTK1, SGCD, GLDN, PADI2, PRELID3B, OTUD7A, RILPL1, NEMP2, TRIM59, MCM9, INPP1, PNPT1, ARL17B, SPACDR, SYNDIG1, TMEM59, KAT6A, CPM, SLC25A13, CRYZL1, UBE2G1, NCBP3, AHR,
ANKRD40, GRHPR, PKD2, ARHGAP22, CTNNA3, GATAD1, ELOVL1, RBPJ, TMX2, RDX, EPN2, ANKIB1, RNF130, ZCCHC24, ADAM10, ZNF410, SLCO3A1, AGTRAP, XPA, ZNF24, ZNF160, LOC283683, JADE2, FTH1P20, PHF10,
PRDX1, ASPRV1, RNF213, SLC8B1, RRP8, MAP4K5, BLID, AGAP1, BOK, CD164, SMA4, HMSD, KRABD2, NMNAT1, NUP133, SLF2, WNK1, AAR2, ANKRD18A, HAUS3, ALG11, RAD21, SH3PXD2A, STX4, PABIR2,
RBSN, RPS17, BCOR, EBLN2, CEP97, MAG, RIOK3, ARHGAP21, FBXL4, ANAPC5, LOC145783, CDC14B, DEGS1, SPAG9, PHACTR3, ZNF326, CLDN15, SGTA, EMC8, SH3GL3, ADGRE2, CFAP418, NUMA1, KIAA0930, SNX6,
ZCWPW1, NT5DC1, TRAF3IP2-AS1, PHYKPL, LZTS2, ARL8A, DBNDD2, WWP2, TLK2, NASP, PDHB, SUGT1P1, CDK5RAP2, DOCK9, CENPQ, SLC35A3, JAKMIP3, NOL8, PLA2G4C, CAT, RPS27A, NAV1, RPS13, ANP32BP1, C10orf90,
TUG1, QNG1, PHLPP1, MCEE, RASSF2, TCP11L2, CREB5, LOC100147773, ATP1A1-AS1, USH1C, NFASC, CCDC90B, GPR107, E2F6, GUSBP3, USP36, PPP2R3C, UBXN4, TDRD7, PPWD1, RBM19, DDX4, FAM53B, PHOSPHO1, TEDC1,
RPS9, SEPTIN7, ZNF253, ZEB2, LOC100289058, MARCHF1, XPC, GRID1, RDH11, THBS2, KLK6, KDM7A-DT, FUT8, ALCAM, ZNF451, APBB2, MFSD12, LDLRAD4, NIPAL4, HBEGF, DICER1, CCDC88A, ZNF320, PHF8, ETNK1,
CANT1, ZNF778, EFNA1, LOC441722, TNR, GTF2H2B, ZNF182, HECW2, MRPS9, CFTR, SVIP, NFKB1, CEP104, TBC1D5, IRAK2, UTP23, ZMYM5, SEMA6A, TCEANC2, ARHGEF10, POGLUT2, MXI1, ZNF383, PLEKHB1, MLYCD,
BAZ2B, SHKBP1, TMTC4, SOX10, AGA, NRBP2, TAF8, TBP, SPRED1, PSMB3, FRS2, NPLOC4, DHFR2, SLC9A9, ACTL6A, CEP192, ZNF594, FAHD2A, MAPRE2, AASS, STXBP3, MAP4K4, PCDH9, TJP2, OLIG2,
YIPF4, TMEM260, STPG2, ZNF785, NAA15, MAP3K7, ABL1, MRPL51, GOLGA5, LIPT1, SPSB1, FXYD3, DCTN6, MLKL, GTPBP10, SEC23B, SLC12A2, THG1L, TTF2, WFDC5, LINC00174, EIF2B1, HSPA1B, NUP214, LGR5,
SMG5, CCP110, TAS2R30, ZNF609, MMS22L, ANKFY1, MUC20, TFCP2, POGK, TIMM9, ELP2, CARNS1, TOM1L2, DIXDC1, GABPB1-AS1, GALK2, HEXA, FAM222A, NEK9, GNL3L, LAMP2, CSKMT, AGPAT4-IT1, RAD54L, TBC1D17,
SIDT2, STX7, SEPTIN4, TNRC6C, FXR1, ARHGEF1, INTS4, SAAL1, MILR1, GALNT6, RAB4B, KIF1C, RYBP, CEP85, MRPS18C, OGFOD3, SKP2, ANLN, MBP, FMNL2, TNKS2, SLC16A8, DAAM2, CDK6, LOC441228,
FLJ22184, CRIPAK, RNF144A, MIA, LRRC1, GMCL1, DTX2P1-UPK3BP1-PMS2P11, TMEM235, SIRT2, EPCIP-AS1, INTS3, TRPV3, RTKN, MCM7, GAS1, PCLAF, SH3BP4, SAP18, CA2, ZNF620, HIBCH, FICD, HAT1, PAAF1, AGMO,
SAMD13, GALC, COMMD1, MAX, ZFAND2A, TCL1B, FNTB, RNF138, RETSAT, TCFL5, METTL2A, RCL1, ZNF862, MYLIP, SETMAR, NINJ2, CCNG1, TLR6, EFCAB14, AHSA2P, RGCC, ZNF699, FNTA, TXLNA, RPL23AP82,
IZUMO4, TCF12, PAOX, PIK3C3, ARAP2, NFYA, C19orf47, OOEP, NUTM2D, MPPE1, HCFC2, ATG14, NUDT13, SEMA4D, PRKAR2A, HMG20B, L3MBTL1, TECPR2, MBTPS2, SCRIB, MRI1, JPX, TAS2R13, OSBPL1A, INTS13,
ENOSF1, PRKCQ-AS1, MEGF9, SNORD81, QKI, ACAA1, RO60, SALL1, FAF1, FBXL7, C1orf56, MOB3B, ADCK1, CCDC174, LLGL2, DIPK2B, CNPY3, P3H2, TGFA, C1orf50, CBX4, FARS2, RPRD1B, LCE5A, SNX29P2,
SLC45A3, GAR1, SURF6, KIF13A, SHTN1, POPDC1, MARCKSL1, PHF5A, TAB1, ZNF70, SMC6, TAF11, TRIP12, BET1L, CEP57L1, PFKL, ST6GALNAC3, INVS, CLIC4, SF3B4, SGMS1, ZNF426, KRT8P45, FGFR2, PDK4,
PRKCQ, AKTIP, AKAP17A, NPHP3, OCLN, NKAP, ZNF107, CDH19, CTR9, UVRAG, TGDS, ATP9B, LINC00999, MBOAT2, ANXA4, ATP5MC2, DLC1, CRYBG1, FAM185A, EGLN1, KIAA1328, ZNF234, WASHC3, VHL, SNX9,
PRPSAP2, DCAF16, ACAD11, IVD, BLOC1S1, UBE2F, PPP1R3E, LOC100272217, PLPBP, LMNA, PLAC8L1, MED30, SELENOF, BMI1, DNM1P46, LOC339803, CLIP2, SPPL2A, UBR2, SEPTIN7P2, DNAJC7, DNAJC3, BTD, FAN1, MFAP3L,
EWSR1, USP48, DHODH, DEPTOR, SLC25A29, TIPIN, PDCL3P4, HEMK1, GUCD1, STX2, ERMN, TMEM35B, ZC3H11A, FIP1L1, LOC283861, PLEKHG4, FXYD4, MARCHF8, CXADR, DAZAP2, TXNIP, NKX2-1, DNAJA3, SUGT1P3, KIAA1958,
TRPM7, KIF6, CDPF1, USP40, TCHP, EXOSC3, SLC4A2, CYP4V2, OTUD7B, RSPRY1, TCF3, SP110, DBNL, ST13P1, SORCS2, SUMF1, GPN3, TDP1, RAPGEF3, EML2, STK3, ALDOB, UGGT2, ZNF260, ANKRD31,
LOC100133091, ADGRF5P1, CPT2, DERA, METTL23, LYAR, RASA3, SLX4IP, GAB2, CHMP4A, OSBPL7, FYCO1, PHACTR4, CYBC1, ANP32B, ZNF655, RPS26P11

Gene set: cingulum bundle, right
